Organism: Schizosaccharomyces pombe
Source: Gene Ontology annotations
Aspect: molecular function
Evidence codes: IEA electronic annotation

Genes annotated directly (2):
- SPOM_SPAC1F7.10: enables, IEA
- SPOM_SPCC576.02: enables, IEA

Further genes annotated to more specific terms (3):
alr1, alr2, sry1

GO term: amino-acid racemase activity
Catalysis of the reaction: an L-amino acid = a D-amino acid.
Identifier: GO:0047661
Parent terms: is a racemase and epimerase activity, acting on amino acids and derivatives
Child terms with annotated genes: alanine racemase activity (2); serine racemase activity (1)
